positive regulation of protein geranylgeranylation
Mus musculus, Gene Ontology annotations

Any process that activates or increases the frequency, rate or extent of protein geranylgeranylation.

Identifier: GO:2000541
Synonyms: positive regulation of protein amino acid geranylgeranylation
Parent terms: is a positive regulation of protein modification process; is a regulation of protein geranylgeranylation
Regulates: positively regulates protein geranylgeranylation
Aspect: biological process
Evidence codes: IMP mutant phenotype

Genes annotated directly (1):
- Musk (muscle, skeletal, receptor tyrosine kinase): involved in, IMP PMID:14622576
